dTDP-glucose 4,6-dehydratase activity
Canis lupus familiaris, Gene Ontology annotations

Catalysis of the reaction: dTDP-glucose = dTDP-4-dehydro-6-deoxy-alpha-D-glucose + H2O.

Identifier: GO:0008460
Parent terms: is a hydro-lyase activity
Aspect: molecular function
Evidence codes: IEA electronic annotation

Genes annotated directly (1):
- TGDS (TDP-glucose 4,6-dehydratase): enables, IEA
